Organism: Homo sapiens
Source: Enrichr library DepMap WG CRISPR Screens Broad CellLines 2019
Set type: genes whose CRISPR knockout reduces the fitness of a cancer cell line
Resource: https://depmap.org/

Genes (292):
ATP6V0D1, SLX9, STN1, WBP1L, ELOVL1, SLC16A5, SLC39A10, CSNK2A3, H1-4, VPS37C, ASF1B, RHOA, CLK2, FLII, KPNA6, CEP55, ARID3A, LCE1E, UPF3A, CCNF, CCDC106, ITGAV, VPS72, TIPRL, SGPP1,
PRODH, BTF3, DYNC1LI1, HCRTR1, ATP5MG, TEAD1, FBXW12, TYMS, MSRB1, CMIP, ABT1, FABP5, LCN10, PABIR1, POLQ, CCDC78, KRTDAP, CHTF18, DYNC1LI2, H2BC3, GGT1, UGCG, WDR88, LTBP3, ZBTB7A,
RARRES2, PSG8, FPGS, GOLGA8N, TBP, PDS5A, IDH3A, PDCD6IP, C16orf86, H3-3B, DLST, WHAMM, CYFIP1, ESRRA, H2BC21, CYB5R4, LCMT1, GOLGA6L10, ARPC2, TEAD4, CAB39, CUL7, MT2A, CERS2, BRD2,
CDC25A, PRP4K, CEACAM6, PRAMEF17, ZNF551, H2BC18, B4GALT5, SPDYE1, WDR86, PIGH, PI4KB, HERC2, ARID2, DHFR2, EPC1, NAPRT, ZNF133, ILK, ATXN7L3, SREK1, UBE4B, ANKRD11, NFKBIB, FSAF1, KIF2C,
ZNF155, COPS9, SMARCC1, UBA6, UCN, TMEM127, BRIP1, MED31, TEAD3, RBX1, TUBB4B, AIP, PSMD9, C8orf33, CRAMP1, SMARCA5, ESCO2, PAICS, GUCA2A, TNS3, RPS10, RAB11A, DPPA2, DGCR6L, PPP2R2A,
MAD2L1BP, SLC4A7, KDSR, CHTOP, ZNF629, NPIPB5, CENPF, RANBP1, SP2, MAP2K7, LYRM2, LPAR2, OR8A1, SLC35G6, DGKD, CSH2, PIGB, EGLN2, GTF2F1, ATPAF2, LIN52, RFFL, GGNBP2, UMPS, SAMD4B,
SMARCA4, GOLGA6L6, BIRC6, COX6A1, MOK, H2BC10, DDN, IRS2, FOXM1, KIF18B, UBE2J2, RFC1, PPP1CC, ACTR3, OR10C1, EAPP, MINDY2, KRAS, CEP68, GATA3, PLEKHN1, CSDE1, SMAGP, ARID1A, ATP5F1A,
PIK3CA, CCDC137, C1orf74, DDX19B, NPIPA5, HNRNPCL1, CSNK2A1, AMBRA1, DNM1, HAUS2, ABCG1, TULP1, UBE2S, ZC3H13, KHDC4, HSPA8, NUP58, SET, PXN, TMEM82, ANP32E, LUC7L2, PGP, UBE2C, TIPARP,
H4C12, LIAS, RIC8A, DHX38, TRIP13, ATMIN, ADSS2, ESPN, RAB4A, SLMAP, ITGB5, COG6, ARMH3, PPP6R3, ADAR, AMD1, CHLSN, PPME1, H2AC7, ACD, PSG6, SDHAF1, TSLIG1, ABCB10, TIGD1,
GPI, PTMA, USP19, RAB10, CDCA3, RBM34, TMT1A, TRIP12, HNRNPUL2, ECT2L, LIN37, SNRPA, CIT, SCNM1, PGPEP1, OSBP, QRICH1, DNAJC13, DDRGK1, TREML2, SPTSSA, ATP5PB, POMP, OR1E2, RNASEH2A,
ENSA, DNAJA1, MEX3A, NGDN, PFDN4, BCCIP, SUCO, OGDH, REXO2, TSC22D2, SLC2A1, CD2BP2, TRNP1, H2AC18, TAPT1, UFC1, SEPHS1, LAMTOR1, TVP23C, MZF1, SNAP29, H2BC15, PPP1R15A, KMT2D, AKIRIN1,
EXOC2, BRD8, GOLGA8R, VPS4A, ELMO2, H3C1, PRPF39, EPC2, ST20, UBIAD1, WWTR1, SLBP, EAF1, H4C15, DOCK5, LIN54, AHCYL1

Set: SNU-410
